craniocervical region bone
Mus musculus, Alliance of Genome Resources curated wild-type expression

Identifier: EMAPA:37245
Parent terms: is a bone; part of craniocervical region
Child terms with annotated genes: cranium (2063); head bone (1215)
Aspect: anatomical structure
Further genes annotated only to more specific terms: 2376

Genes expressed here (2):
- Ano6 (anoctamin 6): (TS22, RNA in situ) PMID:22936354
- Mmp13 (matrix metallopeptidase 13): (TS25, RNA in situ) PMID:7768998
